Gene list: NUDUL1 HAEMATOPOIETIC AND LYMPHOID TISSUE
Species: Homo sapiens
Database: Enrichr library Cancer Cell Line Encyclopedia
Set type: genes highly expressed in a cancer cell line relative to other lines
Resource: https://portals.broadinstitute.org/ccle/home

Genes (265):
LOC100129858 TMCO2 GAB3 HNRNPA3P1 APBB1IP DLEU2 AICDA CD19 IQSEC1 WDFY4 TASL IGLV4-60 CD1C CYBB PKD1L1 LOC100652740 P2RX5 FGD2 IKZF2 MYLK3 GAPT CD79B PARP15 KLRC3 NOX4
LOC100288432 KDM1B HPS4 CNR1 CCDC22 VPREB1 C6orf163 ADAM32 RNGTT DNASE1L3 H2BC13 IGLL1 CRAMP1 PPP2R3B LOC100506051 TNFRSF13B SIT1 CLEC2D PCDH9 PLG SLAMF6 IGLV5-45 MSL3 ADTRP GATAD2B
IFNA8 OR1J4 BACH2 CD79A ERMN IFNW1 HTRA4 CCDC112 LOC613126 LOC728175 AFF3 SPATA1 CD37 ZNF75D CD69 N4BP3 PYHIN1 SASH3 GCSAM GUSBP11 ZNF41 GTSF1L P2RY10 RBM26-AS1 LOC282997
ABCA6 H2BC14 IGHV3-23 CCR7 TAPT1 H3C11 SCARNA2 LINC00852 LOC400958 SPIB LOC338862 LOC283624 ADAM29 OR8B2 GPR18 AFF2 SH3TC1 IGLV6-57 FCRL1 RUBCNL RNASE6 AFF1 BRCA2 NEIL1 C12orf42
SLC23A1 LENEP LINC00515 MTX3 ATP1B4 SFPQ ABHD15 TIGD4 ZNF117 H4C2 TCL6 KRT77 POU2F1 AP1AR BEST3 TAGAP VN1R10P PCDHB1 H2AC4 ZFYVE16 SP140 E2F2 FCGR2B BANK1 ALOX5
H4C13 SCARNA17 RASAL1 MS4A6A SUGT1P3 HCK MEGF11 H4C6 ARHGAP25 ZEB2 LSP1 CD1D VPREB3 PABIR3 DRC10 LINC02880 LOC100507616 SNORA71B LOC100128590 RPPH1 IGLV9-49 LOC100507034 WAS LEKR1 GPER1
MPEG1 LOC646214 TOP3B CCDC87 TENT2 RCSD1 LOC100128751 ZNF280C LOC100506403 LIMD2 GPM6A XK MRO TRAF3 TRAV24 ANKLE1 CD72 ARSB MSH3 CUX2 TCF3 LOC100507111 IFNLR1 LINC00427 BMP3
JCHAIN RITA1 MZB1 LOC285972 TERB1 ZNF296 H4C1 GAB1 STIM2 FLJ41484 CLECL1 LOC100130458 MAEL MIR600HG LOC100131067 KIAA0040 FCER2 MEX3C FCRL2 LOC100507043 TLR7 ZNF169 S1PR4 ZFX OR1F2P
LINC00485 LOC100506972 IKZF3 AP3B1 RAG1 FCMR UMODL1 C3orf22 FCRL5 SMC6 ZCCHC9 RAG2 CDHR3 GH1 FOXN3-AS2 FLT1 CSMD1 DTX1 RERE DNAJC5B GIMAP8 KLRC4 TCL1A LY86 CCDC141
LOC100507391 LOC100505549 USP26 LOC100507309 FCRLA SLC2A5 CD52 C21orf58 ADARB2 TAAR9 NAPSB IGLV7-43 LHFPL2 SYK SNORA74A RAPGEF1 TRAV21 IGLL3P HRK GRAP LINC00293 H4C4 LOC100652917 LILRB1 MS4A1
SLC9A7 SNX20 NIBAN3 SMARCA5 JMY OR6B1 EPCIP-AS1 TIFA H3C3 LOC283761 LOC283663 KRTAP11-1 MED14 LINC00612 MTMR1
